Organism: Homo sapiens
Source: Harmonizome dataset MotifMap Predicted Transcription Factor Targets
Set type: transcription factor
Association: target gene-transcription factor associations predicted using known transcription factor binding site motifs
Measurement: association by computational motif search

Genes (62):
- ANXA10 (annexin A10)
- ARHGAP36 (Rho GTPase activating protein 36)
- ARHGAP44 (Rho GTPase activating protein 44)
- ARIH1 (ariadne RBR E3 ubiquitin protein ligase 1)
- BHLHE40 (basic helix-loop-helix family member e40)
- CCL2 (C-C motif chemokine ligand 2)
- CCR6 (C-C motif chemokine receptor 6)
- CD40 (CD40 molecule)
- CD40LG (CD40 ligand)
- COL14A1 (collagen type XIV alpha 1 chain)
- COL4A2 (collagen type IV alpha 2 chain)
- CPSF6 (cleavage and polyadenylation specific factor 6)
- DACT1 (dishevelled binding antagonist of beta catenin 1)
- DDX5 (DEAD-box helicase 5)
- FUCA2 (alpha-L-fucosidase 2)
- GART (phosphoribosylglycinamide formyltransferase, phosphoribosylglycinamide synthetase, phosphoribosylaminoimidazole synthetase)
- GCG (glucagon)
- GNG12-AS1 (GNG12, DIRAS3 and WLS antisense RNA 1)
- IFT43 (intraflagellar transport 43)
- IMPA2 (inositol monophosphatase 2)
- ITPKC (inositol-trisphosphate 3-kinase C)
- KAZN (kazrin, periplakin interacting protein)
- KCNMA1 (potassium calcium-activated channel subfamily M alpha 1)
- KCNQ1DN (KCNQ1 downstream neighbor)
- KLF10 (KLF transcription factor 10)
- KRT8P41 (keratin 8 pseudogene 41)
- KRTDAP (keratinocyte differentiation associated protein)
- LAPTM4B (lysosomal protein transmembrane 4 beta)
- LINC00886 (long independently transcribed non-coding RNA 886)
- LPL (lipoprotein lipase)
- MAP2K3 (mitogen-activated protein kinase kinase 3)
- MAPKAPK3 (MAPK activated protein kinase 3)
- MED29 (mediator complex subunit 29)
- MIR218-1 (microRNA 218-1)
- MIR2392 (microRNA 2392)
- MIR4257 (microRNA 4257)
- MIR4270 (microRNA 4270)
- MIR548AX (microRNA 548ax)
- MRPS18A (mitochondrial ribosomal protein S18A)
- NCOA2 (nuclear receptor coactivator 2)
- NR4A3 (nuclear receptor subfamily 4 group A member 3)
- PCDH12 (protocadherin 12)
- POLA1 (DNA polymerase alpha 1, catalytic subunit)
- PSMD3 (proteasome 26S subunit, non-ATPase 3)
- RAB3D (RAB3D, member RAS oncogene family)
- RBM27 (RNA binding motif protein 27)
- RNF217 (ring finger protein 217)
- RNU6-16P (RNA, U6 small nuclear 16, pseudogene)
- RPP40 (ribonuclease P/MRP subunit p40)
- SERTM2 (serine rich and transmembrane domain containing 2)
- SHFL (shiftless antiviral inhibitor of ribosomal frameshifting)
- SLIT3 (slit guidance ligand 3)
- SNUPN (snurportin 1)
- SSTR2 (somatostatin receptor 2)
- TEX12 (testis expressed 12)
- TM4SF1 (transmembrane 4 L six family member 1)
- TMEM171 (transmembrane protein 171)
- TNFSF11 (TNF superfamily member 11)
- TSPAN8 (tetraspanin 8)
- ZBTB44 (zinc finger and BTB domain containing 44)
- ZEB2 (zinc finger E-box binding homeobox 2)
- ZNF582-DT (ZNF582 divergent transcript)

Set: STAT1:STAT1
